# PC(18:2(9Z,12Z)/18:3(6Z,9Z,12Z))

Organism: Homo sapiens
Source: Harmonizome dataset HMDB Metabolites of Enzymes
Set type: metabolite
Association: protein-metabolite associations by manual literature curation
Measurement: association by literature curation

Genes (77):
- ABCB4 (ATP binding cassette subfamily B member 4)
- APOA5 (apolipoprotein A5)
- ARFGAP1 (ARF GTPase activating protein 1)
- ATP10A (ATPase phospholipid transporting 10A (putative))
- ATP10B (ATPase phospholipid transporting 10B (putative))
- ATP10D (ATPase phospholipid transporting 10D (putative))
- ATP11A (ATPase phospholipid transporting 11A)
- ATP11B (ATPase phospholipid transporting 11B (putative))
- ATP11C (ATPase phospholipid transporting 11C (ATP11C blood group))
- ATP8A1 (ATPase phospholipid transporting 8A1)
- ATP8A2 (ATPase phospholipid transporting 8A2)
- ATP8B1 (ATPase phospholipid transporting 8B1)
- ATP8B2 (ATPase phospholipid transporting 8B2)
- ATP8B3 (ATPase phospholipid transporting 8B3)
- ATP8B4 (ATPase phospholipid transporting 8B4 (putative))
- ATP9A (ATPase phospholipid transporting 9A)
- BDH1 (3-hydroxybutyrate dehydrogenase 1)
- CEPT1 (choline/ethanolamine phosphotransferase 1)
- CHKA (choline kinase alpha)
- CHPT1 (choline phosphotransferase 1)
- CLC (Charcot-Leyden crystal galectin)
- LCAT (lecithin-cholesterol acyltransferase)
- LPCAT1 (lysophosphatidylcholine acyltransferase 1)
- LPCAT2 (lysophosphatidylcholine acyltransferase 2)
- LPCAT3 (lysophosphatidylcholine acyltransferase 3)
- LRAT (lecithin retinol acyltransferase)
- LYPLA1 (lysophospholipase 1)
- LYPLA2 (lysophospholipase 2)
- MOGAT2 (monoacylglycerol O-acyltransferase 2)
- PCTP (phosphatidylcholine transfer protein)
- PCYT1A (phosphate cytidylyltransferase 1A, choline)
- PCYT1B (phosphate cytidylyltransferase 1B, choline)
- PEBP1 (phosphatidylethanolamine binding protein 1)
- PEBP4 (phosphatidylethanolamine binding protein 4)
- PEMT (phosphatidylethanolamine N-methyltransferase)
- PITPNA (phosphatidylinositol transfer protein alpha)
- PITPNB (phosphatidylinositol transfer protein beta)
- PITPNM1 (phosphatidylinositol transfer protein membrane associated 1)
- PITPNM2 (phosphatidylinositol transfer protein membrane associated 2)
- PITPNM3 (PITPNM family member 3)
- PLA2G10 (phospholipase A2 group X)
- PLA2G12A (phospholipase A2 group XIIA)
- PLA2G12B (phospholipase A2 group XIIB)
- PLA2G15 (phospholipase A2 group XV)
- PLA2G1B (phospholipase A2 group IB)
- PLA2G2A (phospholipase A2 group IIA)
- PLA2G2C (phospholipase A2 group IIC)
- PLA2G2D (phospholipase A2 group IID)
- PLA2G2E (phospholipase A2 group IIE)
- PLA2G2F (phospholipase A2 group IIF)
- PLA2G3 (phospholipase A2 group III)
- PLA2G4A (phospholipase A2 group IVA)
- PLA2G4B (phospholipase A2 group IVB)
- PLA2G4C (phospholipase A2 group IVC)
- PLA2G4D (phospholipase A2 group IVD)
- PLA2G4E (phospholipase A2 group IVE)
- PLA2G4F (phospholipase A2 group IVF)
- PLA2G5 (phospholipase A2 group V)
- PLA2G6 (phospholipase A2 group VI)
- PLB1 (phospholipase B1)
- PLCD3 (phospholipase C delta 3)
- PLD1 (phospholipase D1)
- PLD2 (phospholipase D2)
- PLD3 (phospholipase D family member 3)
- PLD4 (phospholipase D family member 4)
- PLD6 (phospholipase D family member 6)
- PLSCR1 (phospholipid scramblase 1)
- PLSCR2 (phospholipid scramblase 2)
- PLSCR3 (phospholipid scramblase 3)
- PLSCR4 (phospholipid scramblase 4)
- PLSCR5 (phospholipid scramblase family member 5)
- PLTP (phospholipid transfer protein)
- PNPLA6 (patatin like domain 6, lysophospholipase)
- PTDSS1 (phosphatidylserine synthase 1)
- SCGB1A1 (secretoglobin family 1A member 1)
- SGMS1 (sphingomyelin synthase 1)
- SGMS2 (sphingomyelin synthase 2)

Link: http://www.hmdb.ca/metabolites/HMDB08140
